# Lymph node_CT1_Blood Vessel Endothelial Cell

Organism: Homo sapiens
Source: Harmonizome dataset HuBMAP ASCT+B Annotations
Set type: cell type
Association: gene-cell type associations from curated genetic association studies
Measurement: association by various assays and literature curation

Genes (24):
HLA-DRA, HLA-DPB1, NECTIN2, CD59, JAM2, GJA5, ESAM, EMCN, CD300LG, PLVAP, SPARCL1, IL3RA, HLA-DRB1, CD74, HLA-DPA1, CCL14, MARCO, CAV1, PECAM1, ACKR1, CD209, CD34, ICAM1, CDH5

Link: http://purl.obolibrary.org/obo/CL_0000071
